Bmp7 (bone morphogenetic protein 7)
Mus musculus, TransmiR v3, literature

Activated microRNAs (1):
- mmu-mir-455: PMID 26303948
